# glycine hydroxymethyltransferase activity

Organism: Schizosaccharomyces pombe
Source: Gene Ontology annotations
Aspect: molecular function
Evidence codes: IBA biological aspect of ancestor; IEA electronic annotation

Catalysis of the reaction: (6R)-5,10-methylene-5,6,7,8-tetrahydrofolate + glycine + H2O = (6S)-5,6,7,8-tetrahydrofolate + L-serine.

Genes annotated directly (2):
- shm1 (serine hydroxymethyltransferase): enables, IEA; IBA
- shm2 (serine hydroxymethyltransferase Shm2): enables, IEA; IBA

Identifier: GO:0004372
Parent terms: is a hydroxymethyl-, formyl- and related transferase activity
